PMC10487916__F3
Homo sapiens, Harmonizome dataset PFOCR Pathway Figure Associations 2024

miRNA–mRNA network based on the target genes of miR-141-3p, miR-150-5p, miR-182-5p, and miR-661 (obtained from the Integrated Breast Cancer Pathway (Wikipathways)) (Pathway Figure Optical Character Recognition, )

Study: PMC10487916
Link: https://pfocr.wikipathways.org/figures/PMC10487916__F3.html
Set type: pathway
Association: protein-pathway associations extracted from figures in published literature
Measurement: association by literature curation

Genes (60):
EP300, BMPR2, CDC25A, E2F1, MAPK7, MDM2, HIPK2, TSC1, ABL1, ODC1, BMPR1A, TFPI, BID, CDK7, DCAKD, TAB1, AURKA, BRCA1, AKT1, RAD50, SMAD4, NFKB1, CCND1, CDC42, PIAS1,
FOSL2, ESR1, ANXA1, PTEN, STK11, PLK1, ATF1, VEGFA, MAPK6, TSC2, DAG1, MSH2, SMAD7, STAT1, BCL2, GADD45A, RHEB, MAPK8, ATM, SP1, MAPK14, RAC1, BAX, IRS1, NCOA2,
ZMIZ1, EGFR, BARD1, HIPK1, NCOA3, CDK2, CASP3, CDK4, SMAD3, FOXO1
